Gene set: ES8
Species: Homo sapiens
Database: Harmonizome dataset DepMap CRISPR Gene Dependency
Link: https://depmap.org/portal/cell_line/ACH-002109
Set type: cell line
Association: gene-cell line associations by sensitivity of cell line to gene knockdown
Measurement: relative cell proliferation

Genes (1041):
FABP4, CASP6, SERPINB3, RNF175, ZNF107, HLA-DRB1, ALDH6A1, ITPRIPL2, TMEM51, ERGIC2, LRIT2, OPN1SW, DEFB125, STON2, TNMD, LALBA, SMCO3, CXCL10, ACBD7, KCTD3, RNF183, CD1C, ZNF711, OSTF1, SHTN1,
ECRG4, FLVCR2, GALNT5, DMWD, EMCN, CAPZA2, HGD, CST1, FAM149A, HSF2BP, SPMIP5, GJA10, PROX2, CCNG2, SERPINB5, C8orf74, PDE1A, MDH1, CCDC110, CD3G, TESPA1, GZMK, HTR2A, KATNIP, FCRL2,
ZNF577, GPRC5B, MYZAP, MARVELD2, RNF34, GLYATL2, FAM135A, POLR3GL, VAMP5, NPPA, ABHD5, MICA, AMZ2, LAMP2, ZNF14, ADCY5, GKN1, NOXRED1, BOD1L2, ZDHHC22, LRRC39, CCDC175, CXorf66, CD4, PLA2G4E,
MAPK10, TTBK2, SKAP1, TAGLN2, SLAMF6, RAB39B, AFG1L, CEMP1, NHERF4, ANGPTL7, RETREG1, RNF133, ZNF69, DTX3L, DCDC1, ACAT1, ZNF630, SLC1A4, GABRG2, NPAS2, HCLS1, GPAT3, FAAH2, PTBP3, ADGRG5,
GALR2, NOL4, ZFP1, KRT85, XAGE5, EDN2, MEX3C, PADI3, BEX2, GRAMD1A, PDGFA, TMEM229B, KRT84, ADAMTS14, PPEF2, ZNF578, TEKT3, SELENOK, A4GALT, IL21, RBL1, DUOX1, HTR1D, SMIM2, HSPA2,
PCDHA9, CCDC146, RHBDL2, CLEC2A, P2RY13, EVA1B, ADCY10, PDYN, FBP2, JPT1, TAPBP, TMEM217, CP, PPIL3, TMEM79, AADAC, CFAP92, TMX3, GLYATL3, BCL7B, PLEK2, FCER1G, TMC6, SAT2, KHDC1L,
DNAAF19, ST18, ACBD5, TMPRSS7, GPR157, SLC25A31, CAPG, BAG1, TOB1, ARL14EP, MPZL3, TEX261, EXD1, POTED, MICAL1, MPP7, ACER1, CTRC, MANSC4, CCDC152, PPP1R14D, MUL1, SLC22A16, HCN3, TAS2R19,
GJA1, PHACTR4, ITGB3BP, PRKG1, PIAS4, FAM170B, APOL1, SHCBP1, BBS5, NPSR1, PPIB, DPCD, CPSF4L, PDLIM5, MOB1B, AP1S2, C6orf89, CSTL1, KDELR3, DTD1, HSPB7, GLS2, LRRC63, HDIP1, GABRQ,
CALCOCO2, ZCCHC12, HOXD10, CFAP91, C5orf15, TMEM234, ITGB4, FLI1, CGRRF1, PTH1R, ZNF843, STAG1, GYG1, CD200R1L, SLC25A44, OTOR, MPP1, AEBP2, MRGPRX1, NEUROD4, CUL7, REP15, GNGT1, BSX, PDGFRL,
CD164L2, LCA5L, ELSPBP1, ALDH3A1, APOF, PABPC4, NCMAP, PITPNM2, SUCNR1, FBLN1, EBPL, GALM, ALPK2, IPMK, C20orf141, PIWIL1, HTR1E, GDF5, GADD45B, PNLDC1, NTRK1, HEATR4, AQP4, ZNF423, SLC18A2,
NAT1, GRAMD1B, ZNF879, BSPH1, ANKEF1, RMDN3, PTHLH, DOK7, DRICH1, C16orf78, FAN1, FGFBP1, MUC1, AKAP3, JPT2, IP6K2, GCG, RPUSD2, SORT1, ERG28, SCUBE3, AGA, LRRC74A, TSPAN11, CLN6,
CHRNA1, F9, LRRK1, C20orf173, OPRPN, VIPR1, IL20RB, MROH9, CCDC190, CRMP1, SPINK9, CSRP2, NAT9, RDH16, WIPI1, TSPAN12, MT3, BPIFC, PCDHA4, CCPG1, MKS1, CXCR5, TSLIG2, DIABLO, NUMB,
ACCSL, ZNF17, ILDR2, CACNG5, PEX19, S100A14, LAMB3, ARL3, MAP2K6, MYBPH, ITK, VANGL2, RIGI, FUT3, ZNF684, PGM1, CD63, ANKRD7, FHL2, SH3RF2, KLC4, VNN1, HSD17B11, RETNLB, BATF,
ASPA, MAEL, TMEM82, SSX7, TPH2, EHD4, ZC2HC1B, PLEK, SMPX, LTBP2, SESN1, NOTUM, GLB1L, BMP4, GSTO1, CD58, DPP8, GSKIP, SYNDIG1L, TMEM89, CLEC2B, DNAJB8, RBKS, ZNF3, FXYD5,
GAB4, CTXN3, CDCP2, CTDSPL2, PGPEP1L, PANX3, PPP2R3A, GGT5, FAM181B, RAB25, COXFA4L2, HYDIN, MME, MASP2, SLC11A1, TEX46, PLA2G4D, METTL25B, PLCB4, LILRB5, CBS, CORT, ASB11, S100A10, ZRANB1,
MPPE1, IL7, TMEM135, TCTN1, CXCR4, CLVS1, CCDC25, TBX21, SH3TC1, NMNAT3, NUTM1, ZNF385A, SOCS5, SLCO5A1, AQP10, PAIP2, AANAT, GH2, LRCH1, MAST3, TES, ALKBH2, SHANK1, IL1A, SMARCD2,
SLC49A4, CNFN, SUMO1, GADD45G, YIPF3, SLC60A1, PMP2, DRAM1, HIGD1A, C18orf54, LYAR, SNX3, GLUL, CELF5, FN3K, P4HB, DSTN, BLVRB, LIX1L, KRTAP22-1, CYP3A43, C5orf52, KCNB1, WIPI2, ARHGEF38,
DPY19L1, NCBP3, SLC26A6, DNAJB14, EIF2A, ELK1, C1orf159, CRYBA4, SACK1C, MPHOSPH6, CCDC40, NPM3, NR0B2, ITIH1, POSTN, ARL5A, SERTM1, MAGOHB, TCP11L2, IL32, TBC1D32, COL12A1, TMEM92, CTDSPL, FAM163B,
MAN1A1, NAP1L4, LHX2, DACT1, AGRP, REN, ENTPD5, UPP1, CHRM5, INMT, ARHGAP15, APPL2, ANK3, ACTG2, OCSTAMP, VAV1, WDR31, CAAP1, GFRA2, PRDX4, SPP2, ZFAND2A, TUBA4A, KCNMB2, ZNF354C,
PAX4, ARPC1B, TANC2, SLAMF9, PAFAH2, RDH8, ATP1B1, CCDC9B, GTSF1L, THRB, HERC2, GNB5, CFAP276, ZNF565, MOB1A, PRCD, TMEM244, DUS2, BAHD1, USP12, SRPK1, TIMP2, LAMTOR5, P2RY12, SEL1L2,
DEK, RPA4, IAPP, FKBP3, IFT27, SLC10A1, CBL, APOA2, TSEN15, CXCL11, SREK1, NAALAD2, ODAM, PPP3CA, FAR2, KPNA1, FMO2, NXPH2, DEPTOR, ATP5MC3, C3, LMOD2, CALB2, GPRC5C, NFKBIL1,
KRTAP4-9, ATXN1L, ZNF134, SERHL2, FOXB1, ADH5, WDR45, KATNBL1, ZMYM5, IL9R, GOLGB1, RNF5, ZNF681, TIMM21, GAPDHS, ANXA13, HTR2C, MAOB, PDE1B, CFAP251, DTWD1, VRTN, MYH3, HID1, XYLT1,
STK3, DEFB136, SLC22A14, LIMD2, DDR1, TEX13B, PPP1R1A, TEX44, SAFB2, PRADC1, ZIC4, DRC12, DAO, BAG6, LDB2, SUCLG2, TUBB2B, RRM2B, SDR9C7, HRG, SLC16A12, FSD2, COX7B2, GYS2, EFR3B,
SERPINB7, HEXB, YIPF2, ANXA7, OSBPL7, RAB11FIP5, ARHGEF37, HPR, ZMYND10, RAB40B, IL17REL, HSD17B6, PIGC, DPP9, HOXB8, ACOX1, NHSL3, CANT1, ZNRF4, S100A6, CBFA2T2, PRM2, AP3M1, RAB19, SPATA31F1,
DAGLA, SYNGR2, SH3GL3, MOXD1, TAS1R1, INTU, CHD5, LZTS1, CATSPER4, PYHIN1, RUFY1, ATG4C, UROC1, MDFI, HADHA, KLK2, DUS1L, SHBG, ART4, CIMAP3, ARL2BP, TAX1BP1, NT5C2, CDCP1, AKR7A3,
OSBPL9, CDK5, CRACD, RP1, TTC31, ABCG1, MX2, TDG, TDP2, LACRT, CD300C, SEZ6L2, RBM24, AKR1B15, TCAIM, CREB3L2, APOBR, AP3M2, SLC6A6, RAD51B, TECTA, ZNF101, ODF1, CFAP58, ALDH7A1,
PLCD4, RRBP1, VIT, CPA4, PPP2R2C, PSPN, MS4A1, TOGARAM2, COL19A1, PLAG1, IPCEF1, LRRC31, GNPNAT1, ST6GALNAC1, PLEKHA3, EPX, GCA, UNK, ABCC10, ANTXRL, NRAP, EIF4H, NUAK2, MLLT11, KRTAP19-2,
MGAT2, CD1B, LRRC15, EIF2AK2, SLC16A3, GUCA2B, RPS6KL1, SCPEP1, NAV3, HAPLN1, BEX3, DEPDC1, ANOS1, TMEM263, MYBL1, DHX35, UPK1B, C11orf86, RNF181, KRTAP19-7, GNA11, TMPRSS13, SP6, DIPK2B, PMEL,
LMCD1, AMPD3, ANO8, IGFL2, KCND3, WBP4, KLHL2, B4GALNT4, ZNF804A, SAXO2, WEE2, GNG7, THBS3, UVSSA, CLDN10, MOGS, GC, TIAM1, FAM204A, ZNF750, ICMT, ATF7, SPACDR, SIGLEC8, KLRB1,
FAT1, VANGL1, SLC22A3, KRCC1, IMPA1, LOXL2, ITGA5, TMEM230, HS3ST5, C1orf105, MAGI3, BOLA3, TBC1D16, IL36B, RHOC, F11, FAM3D, FMR1, F2, GOLM2, HORMAD2, CEP295, ASAP3, ARHGAP8, BKGD,
CYP19A1, GPR153, DUXA, MRNIP, SPINK6, NR1I3, ANKRD39, SNN, GBGT1, PRG2, CDC42SE1, PELI2, CES5A, CD9, CENPQ, C6orf62, HNRNPA3, LIPH, TMCC1, SLC8A3, DNAJC19, DAG1, RMND1, ANKRD52, AKR1D1,
DYNC2LI1, EMID1, B4GALNT1, ARHGEF28, MAJIN, LRRC28, S100A5, RAB37, PLA1A, ANGPTL4, MTFMT, MAFG, ITGAE, CIPC, RAB32, TLCD5, PTPRU, LRP1, FBXO40, MAN1B1, ATP2B4, NKX3-1, SRPK2, PRKAG3, RAD23A,
EYA2, OTUD7B, CYB5R3, RTL4, IL40, HRH2, FABP1, SLC38A10, DSG3, NIPAL3, ENHO, CLDN4, LIPM, NRROS, S100A12, PADI4, CELSR1, ACHE, GLI1, C1orf54, TEP1, ABHD17A, KYNU, SMS, LAP3,
SH3BGRL, SCN7A, VIL1, MICB, SLCO1B3, ALS2, COX7A1, MAGEF1, PCDH19, PITPNM1, GABARAP, BMPER, CRYBB2, SLC5A5, TLR3, GPR78, TARS3, ABTB1, ADPRHL1, HCST, PEX11B, POLR2M, CENPO, LRRC4B, PRKAA2,
C5orf47, NUCB2, PDGFB, LAGE3, HK2, SLC27A4, TXNDC8, MCPH1, EFCAB14, NBEAL2, CIRSR, SULT2B1, CCN4, C1orf122, U2AF1L4, ALX3, RFWD3, CLIP1, CFAP263, ZNF331, SMLR1, NMI, LDHA, LMTK1, CGA,
ABCC9, HNMT, PIGH, RO60, YJEFN3, ZNF562, ZSCAN32, ZNF614, MS4A6E, CLYBL, ELF3, FHDC1, FRG1, SEL1L, MARK3, NTAQ1, PVALB, BEGAIN, POLH, RAB40C, WAPL, CFB, CCDC116, RASGRF2, OSCP1,
SREK1IP1, THNSL2, LRRC23, PKP1, GLRX3, TRAM1L1, TBC1D24, TMEM132A, NDUFA12, SLC25A39, PRKCA, PRDM2, CRCT1, RBFOX3, PIGR, SLC9A2, MCM9, KCNAB2, HPS4, PEX11G, RABGAP1L, FADS3, NME6, ADD1, PDE6G,
LUC7L, PCDHB14, CPXCR1, AP4S1, INHBA, MTHFR, UPK1A, ELL2, CASR, RNF122, SSC5D, ATP5MC1, OCLN, FABP6, TRAPPC3L, CIART, LSM14A, LCE3B, BMP10, FCN3, RBBP8NL, DNAJC28, TMEM167B, TRIM52, SLC7A2,
PHETA2, GTF2A1L, FCRL1, MAGEA10, OPRM1, MYSM1, AASS, LGALS3, C2CD5, MEGF9, S100A3, FGFRL1, ARMH4, HMGXB4, TMC8, PPARD, TNFRSF8, ZNF32, STX17, KBTBD3, CNDP1, PLAC8, TCEAL3, TFEC, TRDN,
FOS, LTBP1, BMAL2, C16orf46, ZNF729, GPR107, MCU, VOPP1, CAMK2N2, CPN2, TRMT9B, PDCL2, COL4A2, HIKESHI, ANKRD42, METAP1D, CDIN1, EGFLAM, GABRB1, PDZD2, TEX38, IL5, MAPDA, ZNF571, C1D,
WFDC3, CDK10, PPP1R36, SDCBP, KRTAP13-4, RANBP17, HTR2B, GPR148, PLD2, PTMS, IL11RA, RAB23, MYL2, CACNA1G, RASL12, USF1, CXXC4, TTC21A, FZD3, GPATCH1, LARP7, CNTFR, APIP, MIIP, SLC5A9,
CLDN6, IL31RA, STPG4, HOXD3, ZNF526, ENSA, BRWD1, HOXB3, RPGR, ATP6V0A4, SYT2, CNTN6, LTK, YTHDF2, BSND, CDH7
